GO term: G protein-coupled receptor binding
Species: Candidozyma auris
Database: Gene Ontology annotations
Description: Binding to a G protein-coupled receptor.
Identifier: GO:0001664
Synonyms: G protein coupled receptor binding; G-protein coupled receptor binding
Parent terms: is a signaling receptor binding
Aspect: molecular function
Evidence codes: IEA electronic annotation

Genes annotated directly: enables, IEA (4):
B9J08_003972 CJI97_004051 GPA2 CJI97_002688
